Organism: Homo sapiens
Source: Human Phenotype Ontology gene annotations

Genes with this phenotype in their diseases (2):
- KCNJ1 (potassium inwardly rectifying channel subfamily J member 1): Bartter disease type 2 (OMIM:241200)
- SLC12A1 (solute carrier family 12 member 1): Bartter disease type 1 (OMIM:601678)

Phenotype: Increased serum prostaglandin E2
An increased concentration of prostaglandin E2 in the blood.
Identifier: HP:0003566
Synonyms: Elevated prostaglandin E2
Parent terms: is a Abnormal circulating prostaglandin concentration
